Organism: Homo sapiens
Source: CellMarker 2.0
Tissue: Kidney
Condition: normal

Marker genes (6):
- CD3D (CD3 delta subunit of T-cell receptor complex): experiment (PMID 30093597)
- CD3E (CD3 epsilon subunit of T-cell receptor complex): experiment (PMID 30093597)
- FCGR3A (Fc gamma receptor IIIa): experiment (PMID 30093597)
- IL7R (interleukin 7 receptor): experiment (PMID 30093597)
- KLRD1 (killer cell lectin like receptor D1): experiment (PMID 30093597)
- TRAC (T cell receptor alpha constant): experiment (PMID 30093597)

Cell type: Natural killer T (NKT) cell, Kidney
Cell Ontology: CL:0000623
Papers: Single-cell transcriptomes from human kidneys reveal the cellular identity of renal tumors. Science (New York, N.Y.) 2018 (PMID 30093597)
